# Pathological Protein Aggregation

Organism: Rattus norvegicus
Source: Rat Genome Database disease ontology annotations
Evidence codes: ISO sequence orthology

A biochemical phenomenon in which misfolded proteins aggregate either intra- or extracellularly. Triggered by factors such as MUTATION, POST-TRANSLATIONAL MODIFICATIONS, and environmental stress, it is generally associated with ALZHEIMER'S DISEASE; PARKINSON'S DISEASE; HUNTINGTON'S DISEASE; and TYPE 2 DIABETES MELLITUS.

Genes annotated directly (1):
- Sod1 (superoxide dismutase 1): ISO from CTD PMID:29649360

Identifier: DOID:9001592
Parent terms: is a Pathologic Processes
